Transcription factor: ZBTB7C (zinc finger and BTB domain containing 7C)
Species: Homo sapiens
Database: ChEA3 tissue library, lymphatic
Content: genes co-expressed with the factor in samples of this tissue

Co-expressed genes (300):
FOLR1, KLK6, WT1, RP13-644M16.5, KLK7, MTCO2P12, ATP6V1B1, SCGB1D2, CCDC6, RP11-351I24.3, MAGEA11, SCGB2A1, MMP7, ITGB8, KLK5, SLC25A3P1, CTC-447K7.1, SPON1, ESR1, PKP2, MAGEC1, PPP1R14C, IGLV2-14, AF186192.5, KLK8,
SLC34A2, FBXO32, PRIMA1, ST6GALNAC5, RP11-740N7.3, MUC1, NDP, MMP20, XAGE2, SCNN1A, LAPTM4B, EMX2, CLEC5A, IGLJ2, C6orf15, IGKV2D-28, SGPL1, LYPLA2P3, TFCP2L1, PHACTR3, TRPS1, GLOD5, PCDHA12, EHF, M1AP,
KLK13, IGKV1-17, RP11-507K12.1, MAGEB4, MSLN, MTCO1P12, SPAG11B, OR51H2P, RP11-927P21.12, FAM110C, CP, AMY1C, CYCSP53, AC005033.6, VN1R21P, MAN1A2P1, TFAP2C, SUSD2, IGHV2-5, DAPL1, RP11-350D17.3, FBXO21, CLPSL1, ESRP1, PCDH19,
DUSP5P2, PRKCI, CST1, AHNAK2, PCDHA11, DSP, LGR4, MEIS1, SAMD12, ADORA3, C19orf33, BBOX1, RP11-344N17.11, UGT2B7, CDH16, AOC1, FGF18, MTCYBP5, RP11-632K20.8, MRPL35P4, CLIC6, LL0XNC01-73E8.1, IGLV3-30, MUC16, RP11-545A16.3,
LAMC2, USP9X, RP11-175B9.3, CLDN16, CLDN3, KLK10, VTCN1, OR1N1, CTB-95B16.1, KCTD1, IGKV1-5, POU2F3, NEO1, AKAP19, GRAMD2A, RNF150, LEMD1, DLG5, HSD11B2, RP11-98H4.1, SCGB1D1, TRHR, CXCL10, NDUFB4P11, PAX8,
CDC42EP4, RARRES1, CCN4, CDH6, CTD-2287O16.1, IGKV2-40, RP11-428P16.3, PBX1, PRKX, CTD-2114J12.1, MTND5P30, KLK11, WNK1, PRR15, FGFR2, RP13-644M16.1, POLR3GP1, NHS, AC006427.2, OR9G3P, AKAP3, AC004004.2, SPINT2, IGLV3-17, MTCO1P47,
IGLV1-40, PTGS1, OR52B1P, PDZK1IP1, RP11-8P13.1, FKBP5, CXCL17, WDR49, EPHX3, IGKV2D-30, S100A1, RP5-926E3.1, CCNG2P1, SLC5A1, MXRA5, CLIC5, GABRP, SPECC1, CTD-2339M3.1, AVPR1B, KCNK15, BLOC1S5-TXNDC5, EPCAM, TNNI3, RP11-803B1.2,
ZNF663P, MTCO3P12, KIAA1671, EYA2, TLR5, MSR1, RP11-112L18.1, IFI27, MAGEA4, RP11-159H20.3, RP11-342L8.2, ELOCP21, ASS1P11, CRABP2, RHPN2, MECOM, PPARGC1B, XPR1, GJA8, KLF5, ARHGEF5, IGLV2-34, RP11-428P16.2, CATSPERT, ROS1,
REST, RP11-489M13.3, MTATP6P7, RP11-640N20.5, RP11-93M12.1, AC226119.4, MTND5P35, ARHGAP8, IGKV1-12, FOXO3, IGLV7-43, AMY1A, IGKV1-33, OR10A6, CXCL9, XDH, KCNB1, MTND5P27, GUCY2GP, ITGB1P1, ZNF840P, PCDHA6, SLC28A3, CXCL11, IGKV1-39,
SIX4, OR13Z2P, LRRTM1, CTCFL, PROM1, MTCO3P18, RP11-22K10.1, LRRK1, DPEP3, C6orf132, FGD4, RP11-463C8.5, RP1-300I2.3, TMPRSS11GP, APOL1, CDK16, SERTAD4, C3AR1, ERP27, RP11-64D22.5, SLC44A4, RHEX, BHLHE41, RP11-169K17.2, PKP4,
WFDC2, H1-1, RP11-187E13.3, AC002075.3, C1orf226, RP11-550A18.1, MAGEB3, TMPRSS4, ZNF503, MTCYBP15, TMEM41A, SMIM22, NTM, AMY1B, EPPK1, GBP1, OR7E28P, PCDHB17P, COX6CP13, MTATP6P9, SLC48A1, SGPP2, LRRC15, MTCO1P55, CACNA2D3,
CHMP4C, IGLV3-1, NYNRIN, CLDN10, CALB1, DSG2, NUS1P2, OR2A7, NPAS3, PPP2R3A, RP11-274J7.3, KIF4B, ST6GALNAC2, RP11-401G5.1, LPCAT2, AC019097.7, C1QL4, RP11-65B7.2, CHEK2P3, IL17RD, SORT1, RP11-17M15.4, EIF4EBP2, RP11-8L18.2, ZMIZ1
